Gene list: hsa-miR-3918
Species: Homo sapiens
Database: Harmonizome dataset TargetScan Predicted Nonconserved microRNA Targets
Link: http://www.targetscan.org/cgi-bin/targetscan/vert_70/targetscan.cgi?mirg=hsa-miR-3918
Set type: microRNA
Association: target gene-microRNA associations predicted using nonconserved miRNA seed sequences
Measurement: association by computational motif search

Genes (650):
ANKLE2, NPC1L1, LRRK2, ACSM5, NUDT16, NAP1L2, FIZ1, VCPKMT, IL17A, POC1A, FAM180B, SUMO1, RHPN2, PNMA8A, LRRC46, KRT74, MAP2K6, USH1C, HS3ST3A1, LVRN, COPG2, S100PBP, FBXW5, PRKAG1, ZNF774,
CDHR1, FBXO27, LINC02909, C1orf115, TUBB6, USP44, PDLIM5, STS, LMO4, EDNRA, ADAM17, TKT, USP32, LAT2, RAD9A, LAMA4, AK3, SHOC2, ADK, FAM193B, CETN1, CSH1, FOXL1, CIMIP5, TRIM44,
MUC12, GPR55, HRCT1, SLC26A10P, KIF20A, SIGLECL1, CACNB1, UTP14C, P3H4, TGFBR3, SOX1, KCNJ5, ALS2, GATD1, IFT80, COL11A2, CSHL1, VWA5A, MYH7B, SCIMP, CRELD2, MED26, FMO2, KYAT1, LHPP,
FBXO22, SYT12, SPNS3, EXOSC6, TMEM230, PTPRO, TFAP2E, ALPL, MRPS26, SLC2A10, STK11IP, PLA2G4C, CNGA2, NRBP1, ST6GALNAC2, POLR2C, MYOM3, RET, PRIMA1, CARNS1, NPRL3, COL8A2, AGPAT1, ADIRF, MOSMO,
CPLANE2, LARP6, CLN6, APOBR, ZAP70, SPDEF, ZMYND11, KNCN, PLAC4, TMEM8B, MMP15, NENF, SP2, SART1, IFFO2, HID1, LZTS1, SFTPA1, ZBTB8B, ZNF576, KIF16B, TCAP, GOLGA3, POLR2L, CLIP3,
MLH3, USH1G, C1orf216, PPIE, OAS2, SRGAP2, ZMYM3, CREB3L2, MILR1, TTC24, TNNI3, YPEL1, SFTPA2, SETBP1, UBAP1, KRTCAP3, UBA52, RAB11FIP5, SPRING1, SIDT2, KCNH2, IRF5, CACNA2D2, C19orf53, MYL9,
PIP4P1, RHOD, KRT36, SLC41A1, TCN2, PRPF40B, MTFR1L, TTC36, RAB3GAP1, ARHGEF9, RERE, AGPAT3, CD3E, TOMM34, NAV3, SYNPO2, DSTYK, CYB5R5, POM121L12, PHLPP1, RFT1, CRY2, ARHGEF16, PTGES, IL21R,
MID1, SH2D4A, ATP5MF-PTCD1, MYRF, ALOXE3, ST3GAL5, ZC3H12B, IL17REL, TNIP1, LOC554223, PTCD1, MPP7, DMPK, LDLRAP1, ATG7, TXLNA, MSS51, URM1, PEX6, ZNF71, ZNF469, SSTR1, PIGR, CRB2, CROCC,
RCOR3, STRADA, CDK16, SOST, MAZ, USP20, FGFR3, RAB15, LRRC8E, TSPOAP1, DDX18, TPRN, TMEM79, IGF2BP2, PHETA1, NAIF1, ZNFX1, PWWP2B, PLCD3, MGAT3, TEX19, TECPR1, CD99L2, CHST11, PLEKHN1,
WNT10A, TMEM161A, PTK7, CYP27B1, OPRL1, NRP2, EOGT, SH3BP2, CDK2, TBC1D2B, PIM3, IMPA2, MEIS3, SACK1F, ORMDL3, MYO3A, RAPGEF3, SLC35E2B, PDZD7, RUFY1, ARFRP1, APBA2, FARSA, WDR91, HAUS5,
YPEL2, DNTTIP2, SACK1C, FUT5, MYADML2, TOMM40L, GCHFR, ESPN, CAVIN4, PHACTR1, MUL1, ZSCAN1, WWP2, RAB11FIP4, C2CD2, C3orf18, ZNF250, DNAJC11, ZDHHC22, SYT10, STEAP3, IL13, HDAC11, PCGF2, TSKU,
SCAMP5, UPF1, CCDC88B, CARM1, CALHM1, KIAA1191, RFTN2, HEXIM1, ELOF1, HEY1, MARCHF8, CD2BP2, ZNF704, TRMT2A, GET4, SPATA2L, GLRX, RELN, PPIL2, BIN3, ZNF780A, EMILIN3, LINC02872, TPD52L2, TCTA,
NKX3-2, GPRC5C, CASKIN2, RRAGD, SUN2, LTBP2, LOXL2, SLC66A2, ADM2, TRAF1, WDR81, TUBA1B, CYP2W1, ALX4, TP53I11, BET1L, PRSS3, GLIS2, MRM1, TNFRSF8, CALCOCO2, LINC03040, ADCY3, PALD1, UBE2N,
RAI2, NHSL3, MYORG, ARHGEF39, POGK, ACP7, SLC29A4, CBS, HMGXB4, RMDN2, RANGAP1, CYP26B1, POU2F3, PCDH19, ZFR2, ALDH9A1, C2orf42, PANX2, USP11, CD300C, ARHGDIG, PLVAP, ADORA2A, PNPLA5, SSR3,
SLC66A1LP, LRRC27, VENTX, ZNF319, UBFD1, FIBCD1, TP53INP2, IGDCC3, RXRB, CLIC1, TMEM123, ATP2A2, MECR, ATL3, XPO5, ABHD5, MCRIP1, MAFG, PGAP6, SLC15A2, FAM168A, MMP14, CLCN7, ZNHIT6, KSR1,
ZFYVE16, GRIA1, MAP1LC3B, DSG2, KCNJ3, CPA6, RIOX2, CD36, ALS2CL, FA2H, ZDHHC3, PFKFB4, SLC27A1, CPPED1, KCNB1, MAOA, APLN, IGSF1, RIPOR2, DPF3, TSPAN31, SNX20, COMMD6, TMEM179B, PABPC1L,
TMEM200B, GRK6, ZNF680, FADS2, GCC1, ANKRD28, SERPING1, SYTL3, LONRF2, AKR1C4, TRNP1, TOR1AIP2, DNAH2, RBM33, RAD54L, PARS2, COX20, TCF19, PAPSS2, ABT1, TCF3, SRP68, GLIS1, MINPP1, PRSS21,
TMEM183BP, TMEM183A, ACER3, PNRC2, FZD4, TSTD3P, MAPKAPK3, DNAL1, GLDN, TBC1D8B, PLA2G15, CYTH3, PLEKHG7, IPPK, PAX3, BEND7, WIPF2, INPP5A, ADI1, C20orf202, PGA5, LRPPRC, ANXA2, SHISA6, OGG1,
WDR5, ACADVL, FCRL5, POLR3H, LEAP2, KCTD15, HCN4, LIMS4, TMEM168, LIMS3, ERVFRD-1, PGA3, ZNF398, PGA4, WBP1L, PIAS3, PLPPR5, LANCL3, GALNT10, ARHGAP19, PPCS, LRP2, MPPED1, CDK5RAP3, GJA4,
POLR2E, CLPSL2, KLK10, SRARP, IL6R, KCTD21, TRIM46, COA4, PPP1R11, MID1IP1, CIMIP6, PRDM10, MRPL20, TCEAL3, TTC1, SIGLEC5, NIPAL1, GALNS, LGALSL, FBXO3, GLT1D1, ELOA2, RAB35, POLR3D, TMEM186,
ASRGL1, C22orf39, KAT8, RNF213, GINS4, N4BP1, STX5, CHMP4B, ARSI, NKD2, MOB3A, AQP1, PLXNA4, WASF2, LZTR1, EEF2K, PLEKHM2, TSPAN3, TMPRSS13, SLC35D4, NRM, AMER3, ARSA, STAT2, GTPBP1,
MINDY4, GRIK3, PUDP, RIGI, SLC35C1, SERPINA3, CHERP, CELF1, LALBA, ZFYVE1, NFATC4, RBMS2, DEF6, NUAK1, CYFIP2, MTSS2, FAAP100, KCNQ4, TICRR, PLXNA3, KRT4, C17orf78, ABCA5, CHAC1, KRT82,
JRK, SYT9, RPL28, DDX31, MLN, ZNF687, RCVRN, HTR3D, AHRR, ZNF76, GPM6A, GOLM1, SAMD11, SPIRE2, ACVR2B, RCBTB2, AKR1C2, SIK1, C6orf15, MANBA, TBL2, P2RX5, PRTFDC1, USF1, DNAJC27,
PTAFR, SARDH, KCNE5, HLA-DRB5, KRTAP5-11, WFDC2, TMC8, AKR1C1, TMEM105, ZNF106, ZFC3H1, ZNF219, STARD5, PIK3R5, LYPD5, POLR2F, EDA, NCAM2, FOXP3, PLEKHO2, DROSHA, BATF2, SLC24A2, TBCCD1, AKAP8,
ABCB5, DNAJB12, DHODH, HIPK1, SLC17A6, SMOX, CES4A, SMIM5, AXIN2, ZNF839, TGM2, B3GAT3, TMLHE, EIF4B, ARGFX, NUTM2D, MAP3K8, TMEM217, FBXW9, ABCC5, FURIN, SMOC1, DNMT3B, PPIB, DOCK8,
SLC23A2, CARINH, STAR, ZSWIM5, CXCL12, CHMP6, PSME1, GSTK1, RBPJL, MED22, COPS7A, SHROOM2, CXCL1, SERF1A, SERF1B, KLF1, CRYL1, MIEF1, PSENEN, CEP20, DNALI1, PQBP1, ADSS1, CSDC2, FOXI2
